Organism: Homo sapiens
Source: miEAA, miRTarBase mature

microRNAs (1):
- hsa-let-7b-5p

microRNA set: CMC1
